Vitamin D metabolism
Homo sapiens, Harmonizome dataset WikiPathways Pathways 2024

Link: https://www.wikipathways.org/pathways/WP1531.html
Set type: pathway
Association: protein-pathway associations from curated pathways
Measurement: association by literature curation

Genes (10):
- CYP24A1 (cytochrome P450 family 24 subfamily A member 1)
- RXRB (retinoid X receptor beta)
- DHCR7 (7-dehydrocholesterol reductase)
- VDR (vitamin D receptor)
- GC (GC vitamin D binding protein)
- RXRA (retinoid X receptor alpha)
- CYP2R1 (cytochrome P450 family 2 subfamily R member 1)
- CYP27A1 (cytochrome P450 family 27 subfamily A member 1)
- CYP27B1 (cytochrome P450 family 27 subfamily B member 1)
- PTH (parathyroid hormone)
